microRNA set: leukemia inhibitory factor signaling pathway
Species: Homo sapiens
Database: miEAA, miRPathDB GO Biological process mature

microRNAs (2):
- hsa-miR-223-3p
- hsa-miR-125b-5p
